Organism: Homo sapiens
Source: Probes & Drugs

Targets (4):
- CHRM1 (cholinergic receptor muscarinic 1): biochemical pActivity 5.25
- LMNA (lamin A/C): biochemical pActivity 7.75
- NFO: biochemical pActivity 4.85
- TSHR (thyroid stimulating hormone receptor): biochemical pActivity 4.5

Compound: PD015215
